# autosomal recessive Mendelian susceptibility to mycobacterial diseases due to partial IFNgammaR2 deficiency

Organism: Homo sapiens
Source: GenCC gene-disease validity submissions

Genes (1):
- IFNGR2 (interferon gamma receptor 2): supportive (autosomal recessive, Orphanet)

Identifier: MONDO:0017902
